# N-terminal peptidyl-glutamic acid acetylation

Organism: Xenopus tropicalis
Source: Gene Ontology annotations
Aspect: biological process
Evidence codes: ISS sequence or structural similarity

The acetylation of the N-terminal glutamic acid of proteins to form the derivate acetyl-glutamic acid.

Genes annotated directly (1):
- naa20 (N(alpha)-acetyltransferase 20, NatB catalytic subunit): acts upstream of or within, ISS

Identifier: GO:0018002
Parent terms: is a N-terminal protein amino acid acetylation; is a peptidyl-glutamic acid modification
